Transcription factor: PCGF6 (polycomb group ring finger 6)
Species: Homo sapiens
Database: ChEA3 tissue library, all tissues
Content: genes co-expressed with the factor in samples of this tissue

Co-expressed genes (300):
MCIDAS, OR51I1, OR51K1P, RP11-317B7.2, RBMX2P5, BRCA2, LCORL, SIKE1, NUDCD2, MAD2L1, FBXO5, FAM204BP, CENPU, ESCO2, PAXBP1, PRDM5, BRCA1, ASF1A, RP11-963H1.1, NOC3L, MCPH1, THAP10, BCCIP, RAN, EXO1,
RAD1, C1QBP, DCAF13, PTGES3, SLBP, CCNA2, GINS2, GMNN, GINS3, VBP1, PCNA, CCDC138, RP11-217O12.1, RFC4, CCT6A, AUNIP, PRPF40A, MELK, RFC5, UNG, CNBP, PSMD14, MRPL3, CACYBP, CCT4,
CHEK1, SKP2, SNRPA1, DEK, LDHB, POLQ, DEPDC1, RFC3, RBBP7, SEC23IP, USP1, MCM10, OIP5, HPRT1, ZNF708, HELLS, PUS7, CSE1L, WNT16, CENPH, NR2C1, TMEM97, NCAPG, RP4-765C7.2, HNRNPC,
SKA3, WDR43, NAA25, CCT8, CDC6, NAE1, RP11-722G7.1, ILF2, INTS7, SRP9, RARS1, LTV1, PAWR, NUDT15, SRSF7, GCSH, SMIM15, CHAF1B, DSCC1, HNRNPR, RP11-423H2.1, NPM1, TRUB1, PSMG1, KRR1,
EIF1P4, SUMO2, NUP42, HAUS6, TRIP13, RMI1, TOMM5, GLO1, MOSMO, ABCE1, TIMM23, HOXA9, HDAC2, CDC123, RBL1, POP7, RRM2, PSMA1, EXOSC3, H2AZ1, LYPLA1, ULK4P1, FANCI, CCT5, SNRNP40,
DDX10, VDAC2, MRPL15, KIAA1586, GART, PM20D2, RFC2, TIMCC, BRIX1, SHQ1, XRCC6, MASTL, BUB1B, PAIP1, TIMM17A, CCT7, HMGB1, YTHDF2, LYAR, CCT2, CLNS1A, ZNF215, GLRX3, MCM3, MCM4,
AFG2A, HMGN2, RNF138, THOC3, SDE2, FEN1, RAD54B, GGH, MRPL37, HSPA14, PAK1IP1, CIP2A, DUSP12, GNL2, VTA1, RPA1, CCT3, FANCL, GOT2P2, ACTG1P15, WDR77, TBPL2, PDCL3, TRMT10C, RANBP1,
ZNF714, PLK4, HAUS1, MSH2, CMAS, REXO2, ZNF146, TAF2, XTBD1, VPS35, DNAJC9, DSN1, DDIAS, ARL6IP6, MND1, ZNF257, MCM7, RP11-383J24.2, PSMA3, UTP4, EIF3E, SERBP1, EXOSC9, MIS18A, SF3A3,
QRSL1, PSMB1, YWHAQ, SMN2, NUP155, TMEM237, RBM8A, SNX7, MTCYBP32, VPS26A, LRR1, NDC1, RNF34, SNRPB, ORC2, EXOSC8, CDC25A, CCNE2, PCMT1, CYCS, MTF2, CDK7, RBBP4, CLSPN, POLE2,
PSMA4, WDR76, UBE2Q2P2, RAD51AP1, UBE2N, ECT2, SMC3, EEF1E1, DPPA3, CCNB1, HSF2BP, KIFBP, PPAT, PAICS, EIF4E, OBI1, CENPK, SRP19, ATAD1, ATP5PB, SASS6, BZW1, DTL, ZWINT, DNTTIP2,
POLR2M, BARD1, RSL24D1P9, TIGAR, WDHD1, COPS8, RRP1B, SRSF2, OR51B4, CTD-2021K4.1, PRELID1P1, MRPL47, TSR1, TIPIN, PDCD2L, MRPS10, XRCC2, COPS3, TMPO, RPUSD3, VPS37A, U2SURP, DLGAP5, ATAD5, NOL11,
ZMAT5, SUMO1, HMGN1, PA2G4, NUP107, HAUS3, UBE2V2, MRE11, MTFR2, MTERF3, SUV39H2, AASDHPPT, GTF2H2C_2, ARL5A, ACTG1P11, ACTG1P2, BUB3, UBE2T, TFAM, VRK1, RNF168, EMC4, METTL2A, MAP3K7, HSPD1
